Organism: Homo sapiens
Source: miEAA, NPInter mature

microRNAs (11):
- hsa-miR-378b
- hsa-miR-188-3p
- hsa-miR-378e
- hsa-miR-378a-5p
- hsa-miR-378i
- hsa-miR-378f
- hsa-miR-6866-3p
- hsa-miR-378d
- hsa-miR-378c
- hsa-miR-422a
- hsa-miR-378h

microRNA set: AC147651.3
